Organism: Homo sapiens
Source: Enrichr library DisGeNET
Set type: genes associated with a disease
Resource: https://www.disgenet.org

Genes (16):
- MUC5AC (mucin 5AC, oligomeric mucus/gel-forming)
- IGHG3 (immunoglobulin heavy constant gamma 3 (G3m marker))
- MET (MET proto-oncogene, receptor tyrosine kinase)
- ANP32B (acidic nuclear phosphoprotein 32 family member B)
- IL4 (interleukin 4)
- PTGS2 (prostaglandin-endoperoxide synthase 2)
- SLC9A6 (solute carrier family 9 member A6)
- CXCL8 (C-X-C motif chemokine ligand 8)
- TNFSF13 (TNF superfamily member 13)
- SLC52A1 (solute carrier family 52 member 1)
- F2RL1 (F2R like trypsin receptor 1)
- IL10 (interleukin 10)
- NR1I2 (nuclear receptor subfamily 1 group I member 2)
- CYSLTR2 (cysteinyl leukotriene receptor 2)
- CYSLTR1 (cysteinyl leukotriene receptor 1)
- HLA-DQB1 (major histocompatibility complex, class II, DQ beta 1)

Set: Rhinosinusitis
